Colon_Iizaka02_14genes
Homo sapiens, GeneSigDB

TABLE 2b-1 List of Down-Regulated Genes by Aspirin in SW480  SW948  and SNU-C4 * Unknown genes contain genes such as ESTs and hypothetical proteins  whose function is unclear.

Tissue: Colon
Study organism: Human
Platform: Custom cDNA Array
Source paper: PMID 11906190, Table2b-11

Genes (12):
- AP3M2 (adaptor related protein complex 3 subunit mu 2)
- BUB1B (BUB1 mitotic checkpoint serine/threonine kinase B)
- EIF3D (eukaryotic translation initiation factor 3 subunit D)
- HNRNPK (heterogeneous nuclear ribonucleoprotein K)
- MCFD2 (multiple coagulation factor deficiency 2, ER cargo receptor complex subunit)
- MOGS (mannosyl-oligosaccharide glucosidase)
- PDAP1 (PDGFA associated protein 1)
- PDCD2 (programmed cell death 2)
- PSMD7 (proteasome 26S subunit, non-ATPase 7)
- PSMG1 (proteasome assembly chaperone 1)
- RBBP7 (RB binding protein 7, chromatin remodeling factor)
- SEC23B (SEC23 homolog B, COPII component)
